Transcription factor Sp1 (SP1)
Therapeutic Target Database, clinical trial target

Gene: SP1
Synonyms: TSFP1
Function: Transcription factor that can activate or repress transcription in response to physiological and pathological stimuli. Binds with high affinity to GC-rich motifs and regulates the expression of a large number of genes involved in a variety of processes such as cell growth, apoptosis, differentiation and immune responses. Highly regulated by post-translational modifications (phosphorylations, sumoylation, proteolytic cleavage, glycosylation and acetylation). Binds also the PDGFR-alpha G-box promoter. May have a role in modulating the cellular response to DNA damage. Implicated in chromatin remodeling. Plays an essential role in the regulation of FE65 gene expression. In complex with ATF7IP, maintains telomerase activity in cancer cells by inducing TERT and TERC gene expression. Isoform 3 is a stronger activator of transcription than isoform 1. Positively regulates the transcription of the core clock component ARNTL/BMAL1. Plays a role in the recruitment of SMARCA4/BRG1 on the c-FOS promoter. Plays a role in protecting cells against oxidative stress following brain injury by regulating the expression of RNF112 (By similarity).

Drugs by highest clinical status
Phase 2: Terameprocol (modulator)
